abnormal synaptic norepinephrine release
Mus musculus, Mouse Genome Informatics, Mammalian Phenotype annotations of single-gene genotypes

aberrant secretion across synapses of this widespread central and autonomic neurotransmitter, the principal transmitter of most postganglionic sympathetic fibers and of the diffuse projection system in the brain arising from the locus ceruleus

Identifier: MP:0005447
Parent terms: is a abnormal neurotransmitter secretion

Genes whose perturbation gives this phenotype (5):
- Adra2a (adrenergic receptor, alpha 2a): Adra2a<tm1Bkk>/Adra2a<tm1Bkk> PMID:10647009
- Cm (coloboma deletion region): Cm/+ PMID:12759129
- Entpd1 (ectonucleoside triphosphate diphosphohydrolase 1): Entpd1<tm1Djp>/Entpd1<tm1Djp> PMID:17565006
- Hrh3 (histamine receptor H3): Hrh3<tm1Twl>/Hrh3<tm1Twl> PMID:12527809
- Nr2f6 (nuclear receptor subfamily 2, group F, member 6): Nr2f6<tm1Ge>/Nr2f6<tm1Ge> PMID:15741322
